Organism: Homo sapiens
Source: Enrichr library PFOCR Pathways 2023
Set type: genes read from a pathway figure of a published paper
Resource: https://pfocr.wikipathways.org/

Genes (20):
- CDC42 (cell division cycle 42)
- CDH1 (cadherin 1)
- CDH2 (cadherin 2)
- EGF (epidermal growth factor)
- EGFR (epidermal growth factor receptor)
- GLI1 (GLI family zinc finger 1)
- HGF (hepatocyte growth factor)
- HMGA2 (high mobility group AT-hook 2)
- LATS1 (large tumor suppressor kinase 1)
- LATS2 (large tumor suppressor kinase 2)
- MST1 (macrophage stimulating 1)
- SMAD2 (SMAD family member 2)
- SMAD3 (SMAD family member 3)
- SMO (smoothened, frizzled class receptor)
- SNAI1 (snail family transcriptional repressor 1)
- STAT3 (signal transducer and activator of transcription 3)
- SUFU (SUFU negative regulator of hedgehog signaling)
- TAFAZZIN (tafazzin, phospholipid-lysophospholipid transacylase)
- ZEB1 (zinc finger E-box binding homeobox 1)
- ZEB2 (zinc finger E-box binding homeobox 2)

Set: PMC6830116 F4
Study: PMC6830116
